U73122
Homo sapiens, DGIdb

Targets (5):
- EHMT2 (euchromatic histone lysine methyltransferase 2): DTC
- ALDH1A1 (aldehyde dehydrogenase 1 family member A1): DTC
- CYP2D6 (cytochrome P450 family 2 subfamily D member 6 (gene/pseudogene)): DTC
- ALOX15 (arachidonate 15-lipoxygenase): DTC
- CBX1 (chromobox 1): DTC
